Gene set: PMC2919048__F7
Species: Homo sapiens
Database: Harmonizome dataset PFOCR Pathway Figure Associations 2024
Description: Comparative Analysis of Extra-Embryonic Endoderm Cell Lines (Pathway Figure Optical Character Recognition, )
Study: PMC2919048
Link: https://pfocr.wikipathways.org/figures/PMC2919048__F7.html
Set type: pathway
Association: protein-pathway associations extracted from figures in published literature
Measurement: association by literature curation

Genes (25):
- IFNG (interferon gamma)
- DAXX (death domain associated protein)
- ACTR2 (actin related protein 2)
- SMAD5 (SMAD family member 5)
- TGFBR2 (transforming growth factor beta receptor 2)
- SMAD3 (SMAD family member 3)
- SMAD4 (SMAD family member 4)
- LTBP1 (latent transforming growth factor beta binding protein 1)
- SMAD1 (SMAD family member 1)
- SMAD2 (SMAD family member 2)
- TUB (TUB bipartite transcription factor)
- ROCK2 (Rho associated coiled-coil containing protein kinase 2)
- SP1 (Sp1 transcription factor)
- SMURF1 (SMAD specific E3 ubiquitin protein ligase 1)
- THBS1 (thrombospondin 1)
- RBX1 (ring-box 1)
- SMURF2 (SMAD specific E3 ubiquitin protein ligase 2)
- TGFBR1 (transforming growth factor beta receptor 1)
- SMAD7 (SMAD family member 7)
- NODAL (nodal growth differentiation factor)
- RHOA (ras homolog family member A)
- PITX2 (paired like homeodomain 2)
- SMAD6 (SMAD family member 6)
- FST (follistatin)
- SKP1 (S-phase kinase associated protein 1)
